Organism: Mus musculus
Source: miEAA, GO Annotations indirect mature

microRNAs (5):
mmu-miR-126a-3p, mmu-miR-139-5p, mmu-miR-145a-5p, mmu-miR-758-3p, mmu-miR-7b-5p

microRNA set: negative regulation of somatostatin secretion (GO:0090275)
